Organism: Homo sapiens
Source: ChEA3 tissue library, liver
Content: genes co-expressed with the factor in samples of this tissue

Co-expressed genes (300):
RP11-339B9.1, BCL2L15, AC110926.4, RP11-566K19.12, P2RX5-TAX1BP3, UBBP4, ZNF556, MGC2752, EIF4A1P4, AL353898.1, AC011933.2, RPS6P20, CIMIP2A, ACTBP2, AL354828.2, ZNF90P3, E2F3P2, LA16C-3G11.7, ZIM3, GAPDHP72, ACTBP11, CTC-512J14.7, AC012454.4, VASH2, NACA4P,
MRPS17P1, ACTG1P19, RPL24P2, RP11-288E14.2, ACTG1P1, RP11-681N23.1, ATP5F1EP2, TUBBP1, UBA52P6, AC069542.1, GAPDHP1, RPL13AP20, PRELID1P1, RP11-208P4.1, SENP3-EIF4A1, MTFMT, ELOCP33, RPS6P25, POTEKP, ACTG1P20, RP5-859M6.1, RP11-486A14.1, IGHVII-30-43, HMGB1P39, RP11-408P14.1,
UQCRHL, CDHR4, RPL36A-HNRNPH2, RPL39L, MAP1LC3C, AC018738.2, MED18, GAPDHP65, EIF4A1P10, DIRAS2, AC009967.3, PSMD10, C9orf85, TUBA4B, TECRP1, TMEM145, TERB1, GAPDHP61, RPL5P8, SHC1P2, RP11-124D2.7, UQCRFS1P1, GAPDHP38, GAPDHP44, DRAXIN,
ACTG1P11, ACTG1P2, C14orf39, GAPDHP63, RP11-420H19.3, CFAP97D1, AL354828.1, TUBB2BP1, SNRPEP2, ACTG1P12, HAP1, LRRD1, ACTG1P9, AC016739.2, IHO1, LDHAP4, GAPDHP21, CFAP74, RP11-345J13.1, NPM1P6, NACA3P, RP11-665C16.9, TLL2, RP13-198D9.4, ACTBP9,
AP1S3, RPL12P38, EEF1GP1, CCDC74BP1, RNF222, EEF1B2P4, UBBP1, ABITRAM, BANF1P3, RP11-234B24.6, AC010886.2, RP11-648O15.1, AC074019.2, MANSC1, AC073264.10, TSLIG3C, MORN3, TUBBP2, POLR3K, TECR, ARHGEF39, SFR1, CYSTM1, LDHAP7, RP11-356M20.1,
MIEN1, DNAAF10, RPL23AP12, PHLDA2, GDF9, HDAC8, AGR2, TUBB8P7, RBM22P2, GAPDHP69, ODCP, GAPDHP2, HSP90AB2P, RP11-2I17.1, RNASEK-C17orf49, TMPRSS12, TIMM23, AC007679.1, RP3-507I15.1, RP11-229P13.2, WFDC8, ZNF554, CTC-260F20.3, C1orf167, JPT1,
POTEE, CREG2, AKIP1, NUDT19, RP11-64K7.1, GAPDHP68, INGX, CTD-2501B8.5, CMB9-22P13.1, NME7, GAPDHP60, ERN2, PABPC3, ATP1A4, RP11-270M14.1, C19orf33, RP11-692N5.2, YWHAZP6, RP11-372E1.1, BIK, PRELID3B, KRT8P45, TSPAN8, MAP1LC3B2, ZNF283,
FTH1P4, KRT10, AIPL1, RP11-447H19.1, RP5-961K14.2, RIMS2, MYL12B, DSTNP2, MPV17, GAPDHP40, TFF1, TRIM7, ALDOAP2, RP1-128O3.6, BECN1, KRT8P5, ZNF90, EIF5AL1, PHKG1, PABIR3, MYCBP, ACTG1P15, RPL23AP49, NME6, KRT8P7,
TSPO, CTB-102L5.4, RPL23AP74, RP5-1106E3.1, PDZD7, RP11-378G13.2, CTD-2073O6.1, AC005480.1, TUBAP2, PSPN, TUBB1P1, RP11-959F10.5, LDHAP3, RTBDN, KRT8P14, KRT19P1, PCDH11Y, KRT8P12, PDE4C, AC009120.8, HSPD1P6, TMSB4XP4, ATP5MC3, PSENEN, ZNF669,
KRT8P17, MED10, RP11-889L3.4, ATP5MJ, FBXW9, CTD-2132N18.3, DISP2, GAPDHP64, DEGS2, AC004953.1, MYL6P5, SLC25A5P1, GAPDHP62, KRT8P42, SPCS2P4, TUBB4B, RPS2P2, KRT8P9, HMGB1P5, GMDS, MRPL48, KRT8P3, CFL1P4, RP4-725G10.3, RP11-570L14.1,
TXNDC17, CACYBPP2, IGHVII-20-3, TMEM17, TMEM105, AC073065.3, ELOF1, MISP, RP11-307A17.2, TUBB4AP1, ZNF713, POMZP3, RP11-310N16.1, CTD-2192J16.20, CTD-2014B16.2, PUDP, HES2, GOT2P2, APOO, TIMM22, CKS2, ZNF99, SLC61A1, PABPC1P3, TMEM147,
KRT8P20, RP11-706O15.8, KRT8P32, KRT8P37, UBA52P7, RP1-228H13.1, UBE2SP2, SMAGP, ATP5F1B, MYL12AP1, KRT8P31, METTL2B, KRT18P52, PPIAP21, CTRC, GPR12, TUBB3P1, KRT18P38, HLA-H, RP11-371A22.1, KRT18P14, RP11-77H9.1, NABP2, KRT8P43, LDHBP1

Transcription factor: MYT1L (myelin transcription factor 1 like)
